GO term: glutamine synthetase activity
Species: Candida tropicalis MYA-3404
Database: Gene Ontology annotations
Description: Catalysis of the reaction: ATP + L-glutamate + NH4+ = ADP + H+ + L-glutamine + phosphate.
Identifier: GO:0004356
Synonyms: glutamate-ammonia ligase activity
Parent terms: is a ammonia ligase activity
Aspect: molecular function
Evidence codes: IEA electronic annotation

Genes annotated directly (1):
- GLN1 (glutamate--ammonia ligase): enables, IEA
